Organism: Homo sapiens
Source: Harmonizome dataset PFOCR Pathway Figure Associations 2023
Set type: pathway

Genes (16):
- AKAP12 (A-kinase anchoring protein 12)
- CNN1 (calponin 1)
- CRYAB (crystallin alpha B)
- CYP2E1 (cytochrome P450 family 2 subfamily E member 1)
- EIF4EBP1 (eukaryotic translation initiation factor 4E binding protein 1)
- ENO2 (enolase 2)
- EPHX1 (epoxide hydrolase 1)
- HGF (hepatocyte growth factor)
- HK2 (hexokinase 2)
- IGFBP3 (insulin like growth factor binding protein 3)
- LPL (lipoprotein lipase)
- NR2F1 (nuclear receptor subfamily 2 group F member 1)
- PFKP (phosphofructokinase, platelet)
- PTK2 (protein tyrosine kinase 2)
- SMAD7 (SMAD family member 7)
- VEGFA (vascular endothelial growth factor A)

Set: PMC2975092__F6
Biological interaction between glucose and genes up- (light grey) or down-regulated (white) in primary hepatic stellate cells after overexpression of Smad7 (Pathway Figure Optical Character Recognition, )
Study: PMC2975092
Link: https://pfocr.wikipathways.org/figures/PMC2975092__F6.html
